Organism: Rattus norvegicus
Source: NCI-Nature Pathway Interaction Database, Enrichment Map gene sets
Note: members projected from human orthologs

Genes (33):
- Akt1 (AKT serine/threonine kinase 1)
- Bad (BCL2-associated agonist of cell death)
- Camk2a (calcium/calmodulin-dependent protein kinase II alpha)
- Camk4 (calcium/calmodulin-dependent protein kinase IV)
- Ccnd1 (cyclin D1)
- Creb1 (cAMP responsive element binding protein 1)
- Egr1 (early growth response 1)
- Epb41l1 (erythrocyte membrane protein band 4.1-like 1)
- Foxo3 (forkhead box O3)
- Gab1 (GRB2-associated binding protein 1)
- Grb2 (growth factor receptor bound protein 2)
- Gsk3b (glycogen synthase kinase 3 beta)
- Hras (HRas proto-oncogene, GTPase)
- Kras (KRAS proto-oncogene, GTPase)
- Ngf (nerve growth factor)
- Nras (NRAS proto-oncogene, GTPase)
- Ntrk1 (neurotrophic receptor tyrosine kinase 1)
- Pdpk1 (3-phosphoinositide dependent protein kinase-1)
- Pik3r1 (phosphoinositide-3-kinase regulatory subunit 1)
- Plcg1 (phospholipase C, gamma 1)
- Prkcd (protein kinase C, delta)
- Sfn (stratifin)
- Shc1 (SHC adaptor protein 1)
- Sos1 (SOS Ras/Rac guanine nucleotide exchange factor 1)
- Src (SRC proto-oncogene, non-receptor tyrosine kinase)
- Stat5a (signal transducer and activator of transcription 5A)
- Trpc3 (transient receptor potential cation channel, subfamily C, member 3)
- Trpv1 (transient receptor potential cation channel, subfamily V, member 1)
- Ywhab (tyrosine 3-monooxygenase/tryptophan 5-monooxygenase activation protein, beta)
- Ywhae (tyrosine 3-monooxygenase/tryptophan 5-monooxygenase activation protein, epsilon)
- Ywhag (tyrosine 3-monooxygenase/tryptophan 5-monooxygenase activation protein, gamma)
- Ywhah (tyrosine 3-monooxygenase/tryptophan 5-monooxygenase activation protein, eta)
- Ywhaz (tyrosine 3-monooxygenase/tryptophan 5-monooxygenase activation protein, zeta)

Pathway: Trk receptor signaling mediated by PI3K and PLC-gamma
